Transcription factor: PRDM4 (PR/SET domain 4)
Species: Homo sapiens
Database: ChEA3 tissue library, colon
Content: genes co-expressed with the factor in samples of this tissue

Co-expressed genes (300):
TAF5L, ZFP91, UBP1, ATMIN, USP7, OSBP, CTBP2, KDM3B, IPO8, DHX32, SHLD2, ATXN1L, EIF5, ADGRA3, GSPT1, ECPAS, KCMF1, BRAP, MIEF1, CAPRIN1, AAGAB, CSNK2A2, PSMD5, ABCB10, HNRNPF,
AGGF1, EIF3A, ZNF664, CNOT6, LARP4B, SMURF1, GALNT1, ANXA7, PAFAH1B1, ATAD1, GABPA, USP12, ARHGAP21, ZNF561, FOXJ3, DYNC1LI2, RAD17, GNB1, WAC, CDV3, GLUD1, PPTC7, UBTD2, NUS1, FAM120A,
TMEM181, MIS12, INO80, TADA2B, EFCAB14, NOP9, NT5DC1, SEPTIN8, CDR2, ADSS2, WDR82, ZNF24, PREP, TASOR2, UBE3B, MAPK6, TOP2B, ATP5F1B, MTOR, ATP2A2, PTPN11, ZNF629, OTUD4, CTCF, SLC38A1,
YTHDC2, YWHAH, KDM4A, PPP4R1, FAM149B1, UTP14C, ATP2C1, TLCD4-RWDD3, COPB1, STRN, FAM20B, LL22NC03-80A10.6, SLTM, MED14, ZDHHC5, PDS5A, HNRNPU, UBE3A, FAR1, ZMYM4, TAF5, TYW3, KLHL18, ATE1, MAP3K7,
MAPK1, BCLAF1, ITPRIPL2, SEPTIN2, ELOA, API5, TWF1, THAP12, DGCR8, CSNK2A1, PATL1, TRIP12, PHF10, NSD3, RTL6, HTATSF1, TRIM35, ASB7, UBE2Z, HDLBP, PSME4, SEPHS1, MTIF2, LARP1, TLK2,
SIAH1, SPEN, LNX2, ZC3H11A, FNBP1L, HMGXB4, SRSF6, RGP1, NARS1, ATXN7L3, AGPAT5, SMARCC1, COIL, KHDRBS1, WDR1, ANKRD40, B4GALT5, SP1, DNMBP, CUL3, NSD2, EI24, FAM199X, HIRA, SACM1L,
CUL4A, ARHGAP42, XPNPEP1, TBC1D14, YWHAZ, RBM17, PTPN9, DESI2, MAP2K4, ZNF317, AC069282.6, TOPBP1, TSSK4, DDX42, TRIM25, PDCD2, FMNL2, FAM171A1, ZDHHC23, PRPF39, TMF1, ADNP, NOMO1, SRP68, AHCYL1,
GDI2, CDYL, CNBP, SMC3, PPP2CA, AADAT, TGS1, TBC1D9B, RYK, BICRAL, HNRNPA1P49, CS, MED13L, KLHDC10, MFHAS1, BLTP3B, SYNCRIP, ARHGAP35, ANKHD1-EIF4EBP3, OSBPL11, ATXN7L3B, OXSR1, ELAVL1, KCTD3, RRP36,
LRRC8D, RBAK, NUP50, VPS4A, BPNT2, SRSF9, UBE2Q1, DCAF7, MBTPS1, KPNA6, DHX9, UBFD1, CASK, RRAS2, ZNF202, ZNF275, PRPF8, TUBGCP3, CNOT1, CLTC, RAD50, RPL14, USP16, MTMR1, RANBP9,
DENND11, BZW1, DNAJA2, ZNF41, SNRNP200, POLR2B, UHMK1, GTF2H2C_2, PDZD8, PPFIA1, EIF3D, OXCT1, EIF2S3, GTF3C4, LARS2, FBXO45, RBM12, GSR, FASTKD5, PAPOLA, RBM15B, VDAC1, KLHL36, CTNNA1, SLC25A46,
OCRL, SOCS6, FBXO11, UPF1, THUMPD3, EIF4G1, RHOA, TATDN2, ZNF318, HMGN4, FOXK2, SLC67A2, GSK3B, AKAP8, NIPA1, ALDH9A1, PNN, RNF6, RALGAPB, WASHC2C, CMTM4, RBM4, DNM1L, GNL2, AHCTF1,
YY1, KAT14, BLTP2, AP2B1, ZSCAN29, SRSF1, ZNF592, SETD2, KIAA0232, TOMM70, ARHGEF11, COX15, NPEPPS, G3BP2, CCDC93, IBTK, LSM12P1, ABCD3, SMG7, USP22, ICE1, AP3D1, ZDHHC7, AGFG1, MED13
